peroxisome biogenesis disorder 12A
Homo sapiens, Alliance of Genome Resources disease annotations

A Zellweger syndrome that has material basis in homozygous mutation in the PEX19 gene on chromosome 1q23.

Identifier: DOID:0080486
Synonyms: PBD12A; peroxisome biogenesis disorder 12A (Zellweger)
Parent terms: is a peroxisomal biogenesis disorder; is a Zellweger syndrome
Evidence codes: IAGP association of genotype and phenotype; IEA electronic annotation

Associated genes (1):
- PEX19 (peroxisomal biogenesis factor 19): implicated, IAGP | implicated via orthology, IEA based on Pex19 (Dme)
